Organism: Bos taurus
Source: Gene Ontology annotations
Aspect: biological process
Evidence codes: IBA biological aspect of ancestor; IEA electronic annotation; ISS sequence or structural similarity

Genes annotated directly (9):
- ACE (angiotensin I converting enzyme): involved in, ISS; IEA
- AGTR1 (angiotensin II receptor type 1): involved in, IBA; IEA
- BMP4 (bone morphogenetic protein 4): involved in, IEA; ISS
- IFT88 (intraflagellar transport 88): involved in, IBA
- MME (membrane metalloendopeptidase): involved in, ISS; IEA
- NPHP3 (nephrocystin 3): involved in, IBA; IEA
- SIX2 (SIX homeobox 2): involved in, IBA; IEA
- SULF1 (sulfatase 1): involved in, ISS; IEA
- TFAP2A (transcription factor AP-2 alpha): involved in, ISS; IBA

Genes annotated directly: involved in, IEA (23):
BAG6, BLOC1S6, BMP6, CUL3, EXOC5, HELLS, IFT54, ITGA8, LRP4, PKD1, PKD2, PROX1, REN, SALL1, SIX1, SLIT2, STRA6, SULF2, TRAF3IP2, WFS1, WNT4, WT1, ZNG1

Genes annotated directly: involved in, ISS (4):
- ARL3 (ADP ribosylation factor like GTPase 3)
- C1GALT1 (core 1 synthase, glycoprotein-N-acetylgalactosamine 3-beta-galactosyltransferase 1)
- GATA3 (GATA binding protein 3)
- IFT27 (intraflagellar transport 27)

Further genes annotated to more specific terms (80):
- A0AAF6ZDH4
- ACTA2 (actin alpha 2, smooth muscle)
- AQP2 (aquaporin 2)
- ARG2 (arginase 2)
- BMP7 (bone morphogenetic protein 7)
- CALB1 (calbindin 1)
- CD34 (CD34 molecule)
- CER1 (cerberus 1, DAN family BMP antagonist)
- CITED1 (Cbp/p300 interacting transactivator with Glu/Asp rich carboxy-terminal domain 1)
- COL4A3 (collagen type IV alpha 3 chain)
- COL4A4 (collagen type IV alpha 4 chain)
- CRLF1 (cytokine receptor like factor 1)
- CTSH (cathepsin H)
- DLL1 (delta like canonical Notch ligand 1)
- EDN1 (endothelin 1)
- EDNRA (endothelin receptor type A)
- EGR1 (early growth response 1)
- ENPEP (glutamyl aminopeptidase)
- EPCAM (epithelial cell adhesion molecule)
- FGF1 (fibroblast growth factor 1)
- FGF10 (fibroblast growth factor 10)
- FGF2 (fibroblast growth factor 2)
- FOXC1 (forkhead box C1)
- FOXJ1 (forkhead box J1)
- GDF6 (growth differentiation factor 6)
- GPC3 (glypican 3)
- GREM1 (gremlin 1, DAN family BMP antagonist)
- HES1 (hes family bHLH transcription factor 1)
- HEYL (hes related family bHLH transcription factor with YRPW motif like)
- HOXA11 (homeobox A11)
- HS3ST3A1 (heparan sulfate-glucosamine 3-sulfotransferase 3A1)
- HS3ST3B1 (heparan sulfate-glucosamine 3-sulfotransferase 3B1)
- ID3 (inhibitor of DNA binding 3)
- IRX1 (iroquois homeobox 1)
- IRX2 (iroquois homeobox 2)
- IRX3 (iroquois homeobox 3)
- JAG1 (jagged canonical Notch ligand 1)
- KANK2 (KN motif and ankyrin repeat domains 2)
- KLHL3 (kelch like family member 3)
- LGR4 (leucine rich repeat containing G protein-coupled receptor 4)
- LRRK2 (leucine rich repeat kinase 2)
- MEF2C (myocyte enhancer factor 2C)
- MTSS1 (MTSS I-BAR domain containing 1)
- NKX3-1 (NK3 homeobox 1)
- NOG (noggin)
- NOTCH1 (notch receptor 1)
- NOTCH2 (notch receptor 2)
- NPHS1 (NPHS1 adhesion molecule, nephrin)
- NUP107 (nucleoporin 107)
- NUP133 (nucleoporin 133)
- NUP85 (nucleoporin 85)
- OSR1 (odd-skipped related transcription factor 1)
- OSR2 (odd-skipped related transciption factor 2)
- PAX2 (paired box 2)
- PDGFRB (platelet derived growth factor receptor beta)
- PECAM1 (platelet and endothelial cell adhesion molecule 1)
- PLCE1 (phospholipase C epsilon 1)
- POU3F3 (POU class 3 homeobox 3)
- PPP3CA (protein phosphatase 3 catalytic subunit alpha)
- PROM1 (prominin 1)
- PTCH1 (patched 1)
- PTPRO (protein tyrosine phosphatase receptor type O)
- RET (ret proto-oncogene)
- ROBO2 (roundabout guidance receptor 2)
- SEC61A1 (SEC61 translocon subunit alpha 1)
- SHH (sonic hedgehog signaling molecule)
- SIX4 (SIX homeobox 4)
- SMAD1 (SMAD family member 1)
- SMAD2 (SMAD family member 2)
- SMAD3 (SMAD family member 3)
- SMAD5 (SMAD family member 5)
- SMAD7 (SMAD family member 7)
- SMO (smoothened, frizzled class receptor)
- SOX17 (SRY-box transcription factor 17)
- TCF21 (transcription factor 21)
- TGFB1 (transforming growth factor beta 1)
- TMEM59L (transmembrane protein 59 like)
- UMOD (uromodulin)
- VANGL2 (VANGL planar cell polarity protein 2)
- WNK4 (WNK lysine deficient protein kinase 4)

GO term: kidney development
The process whose specific outcome is the progression of the kidney over time, from its formation to the mature structure. The kidney is an organ that filters the blood and/or excretes the end products of body metabolism in the form of urine.
Identifier: GO:0001822
Parent terms: is a animal organ development; part of renal system development
Child terms with annotated genes: metanephros development (34); mesonephros development (38); cell migration involved in kidney development (1); pronephros development (3); kidney morphogenesis (32); cell differentiation involved in kidney development (21); kidney vasculature development (13); nephron development (59); collecting duct development (6); juxtaglomerular apparatus development (1); kidney epithelium development (61); kidney mesenchyme development (7); cell proliferation involved in kidney development (6); kidney smooth muscle tissue development (1)
